Spondylometaphyseal dysplasia Sedaghatian type
Homo sapiens, Enrichr library Rare Diseases AutoRIF ARCHS4 Predictions

Set type: genes associated with a disease
Resource: https://amp.pharm.mssm.edu/geneshot/

Genes (200):
AC130709.1, ACKR5, ACSBG2, ACTL7A, ACTL7B, ACTRT2, ADAM6, AKAP1, AKAP4, ALDOB, ALLC, AMN, AP2A1, ASPDH, BOD1L2, BPIFA3, C10orf120, C10orf62, C1orf115, C20orf141, C20orf173, C21orf140, C3orf22, CABS1, CALR3,
CAPZA3, CCDC185, CCDC188, CCDC196, CCDC54, CDHR2, CDHR5, CES2, CFAP144P1, CIMAP1D, CLPB, CLRN3, CRAT, CREB3L3, CRISP2, CTA-246H3.8, CTB-134H23.2, CTC-441N14.4, CYP4F12, DGAT1, DNAJB8, DPEP1, DRICH1, DUSP21, EPS8L2,
EPS8L3, ETNK2, FAM187B, FNDC8, FSCB, GARIN1B, GARIN3, GARIN5B, GARIN6, GBA3, GNA11, GOLGA2P6, GOLGA6B, GOLGA6D, GOLGA6L10, GOLGA6L17P, GOLGA6L2, GOLGA6L22, GOLGA6L5P, GOLGA6L6, GOLGA6L7, GOLGA8F, GTF2IP20, GTSF1L, GUCA2A,
H1-7, HDAC11, HMGB4, HOMER2P1, HOMER2P2, HSFY1P1, IQCF4P, KHK, KIF2B, LELP1, LMNTD2, LRTM3, MEP1A, MISP, MOGAT2, MROH5, MS4A14, MTTP, MYO1A, NHERF4, NR1H4, ODF1, OR11K1P, OR2H1, OR7E101P,
OR7E104P, OR7E156P, OXCT2, PCSK4, PCYT2, PGK2, PHF7, PLCB3, PPP1R2C, PRAP1, PRM1, PRM2, PRM3, PRNT, PRR30, PRSS37, RAB11FIP5, REEP6, RNF133, RNF148, RNF151, RP11-100G15.12, RP11-104H15.12, RP11-114H24.2, RP11-1379J22.7,
RP11-244K5.6, RP11-249L12.1, RP11-266L9.3, RP11-360D2.1, RP11-384K6.6, RP11-404K5.2, RP11-457D20.2, RP11-483E23.2, RP11-486O13.5, RP11-526D8.7, RP11-566K19.5, RP11-578F21.4, RP11-613H2.1, RP11-727F15.14, RP11-798K23.3, RP11-98J23.1, SDCBP2, SELENOP, SLC39A5, SLC5A1, SLC5A9, SLC6A10P, SLC6A19, SMCP, SMKR1,
SOFU1, SORBS3, SOX30, SPACA4, SPANXN5, SPATA3, SPATA31A1, SPATA31A3, SPATA31A5, SPATA31C2, SPATA31D1, SPATA31D5P, SPATA31E1, SPATA31F1, SPATA31F2P, SPEM1, SPEM2, SPPL2C, SPZ1, SRRM5, STPG3, TBATA, TBC1D28, TBC1D3B, TBC1D3F,
TCP11, TEX38, TEX44, TEX55, TMCO5B, TMEM191A, TMEM191C, TMEM31, TMEM63B, TMPRSS4, TNP1, TPD52L3, TPPP2, TRIM17, TRIM42, TSKS, TSSK2, TSSK6, TTLL8, TXNDC2, UBE2U, UBL4B, UBQLN3, XPNPEP2, ZDHHC19
